Therapeutic Target Database, clinical trial target

Drugs by highest clinical status
Phase 2: mRNA-3927

Function: This is one of the 2 subunits of the biotin-dependent propionyl-CoA carboxylase (PCC), a mitochondrial enzyme involved in the catabolism of odd chain fatty acids, branched-chain amino acids isoleucine, threonine, methionine, and valine and other metabolites (PubMed:6765947, PubMed:15890657). Propionyl-CoA carboxylase catalyzes the carboxylation of propionyl-CoA/propanoyl-CoA to D-methylmalonyl-CoA/(S)-methylmalonyl-CoA (PubMed:6765947, PubMed:15890657). Within the holoenzyme, the alpha subunit catalyzes the ATP-dependent carboxylation of the biotin carried by the biotin carboxyl carrier (BCC) domain, while the beta subunit then transfers the carboxyl group from carboxylated biotin to propionyl-CoA (By similarity). Propionyl-CoA carboxylase also significantly acts on butyryl-CoA/butanoyl-CoA, which is converted to ethylmalonyl-CoA/(2S)-ethylmalonyl-CoA at a much lower rate (PubMed:6765947). Other alternative minor substrates include (2E)-butenoyl-CoA/crotonoyl-CoA (By similarity). {ECO:0000250|UniProtKB:P79384, ECO:0000250|UniProtKB:Q168G2, ECO:0000269|PubMed:15890657, ECO:0000269|PubMed:6765947}.
EC number: EC 6.4.1.3
Class: mRNA target
Synonyms: PCCase subunit beta (mRNA); Propanoyl-CoA:carbon dioxide ligase subunit beta (mRNA)
Gene: PCCB
Target: Propionyl-CoA carboxylase beta chain, mitochondrial messenger RNA (PCCB mRNA)
